Organism: Gallus gallus
Source: Gene Ontology annotations
Aspect: biological process
Evidence codes: IEA electronic annotation

Genes annotated directly (1):
- NUDT15 (nudix hydrolase 15): involved in, IEA

Further genes annotated to more specific terms (69):
- A0A8V0XQY2
- ACAT1 (acetyl-CoA acetyltransferase 1)
- ACOT7 (acyl-CoA thioesterase 7)
- ADA (adenosine deaminase)
- ADPGK (ADP dependent glucokinase)
- ALDOA
- ALDOB (aldolase, fructose-bisphosphate B)
- ALDOC (aldolase, fructose-bisphosphate C)
- BPGM (bisphosphoglycerate mutase)
- CDA (cytidine deaminase)
- CNP (2',3'-cyclic nucleotide 3' phosphodiesterase)
- DPYD (dihydropyrimidine dehydrogenase)
- DUT (deoxyuridine triphosphatase)
- ENO1 (enolase 1, (alpha))
- ENO2 (enolase 2)
- ENO3 (enolase 3 (beta, muscle))
- ENO4 (enolase family member 4)
- ENTPD1 (ectonucleoside triphosphate diphosphohydrolase 1)
- ENTPD2 (ectonucleoside triphosphate diphosphohydrolase 2)
- ENTPD2L (ectonucleoside triphosphate diphosphohydrolase 2 like)
- ENTPD3 (ectonucleoside triphosphate diphosphohydrolase 3)
- ENTPD4 (ectonucleoside triphosphate diphosphohydrolase 4)
- ENTPD5 (ectonucleoside triphosphate diphosphohydrolase 5)
- ENTPD6 (ectonucleoside triphosphate diphosphohydrolase 6)
- ENTPD7 (ectonucleoside triphosphate diphosphohydrolase 7)
- ENTPD8 (ectonucleoside triphosphate diphosphohydrolase 8)
- ENTPD8L1 (ectonucleoside triphosphate diphosphohydrolase 8 like 1)
- ENTPD8L2 (ectonucleoside triphosphate diphosphohydrolase 8 like 2)
- GAPDH (glyceraldehyde-3-phosphate dehydrogenase)
- GCK (glucokinase)
- GPI (glucose-6-phosphate isomerase)
- HDDC2 (HD domain containing 2)
- HINT1 (histidine triad nucleotide binding protein 1)
- HINTLA10 (HINT like A10)
- HK1 (hexokinase 1)
- HK2 (hexokinase 2)
- HK3 (hexokinase 3 (white cell))
- HKDC1 (hexokinase 2)
- HPRT1 (hypoxanthine phosphoribosyltransferase 1)
- ITPA (inosine triphosphatase)
- LOC107057318 (uncharacterized LOC107057318)
- MLYCD (malonyl-CoA decarboxylase)
- NT5C1A (5'-nucleotidase, cytosolic IA)
- NT5C1B (5'-nucleotidase, cytosolic IB)
- NT5C2 (5'-nucleotidase, cytosolic II)
- NT5C3A (5'-nucleotidase, cytosolic IIIA)
- NT5DC4 (5'-nucleotidase domain containing 4)
- NT5E (5'-nucleotidase ecto)
- NT5M (5',3'-nucleotidase, mitochondrial)
- NUDT12 (nudix hydrolase 12)
- NUDT19 (nudix hydrolase 19)
- NUDT4 (nudix hydrolase 4)
- NUDT5 (nudix hydrolase 5)
- NUDT8 (nudix hydrolase 8)
- PDE9A (phosphodiesterase 9A)
- PFKFB2 (6-phosphofructo-2-kinase/fructose-2,6-biphosphatase 2)
- PFKL (phosphofructokinase, liver type)
- PFKM (phosphofructokinase, muscle)
- PFKP (phosphofructokinase, platelet)
- PGAM1 (phosphoglycerate mutase 1)
- PGK2 (phosphoglycerate kinase 2)
- PKLR (pyruvate kinase, liver and RBC)
- SAMHD1 (SAM and HD domain containing deoxynucleoside triphosphate triphosphohydrolase 1)
- SARM1 (sterile alpha and TIR motif containing 1)
- TPI1 (triosephosphate isomerase 1)
- UPB1 (beta-ureidopropionase 1)
- UPP1 (uridine phosphorylase 1)
- UPP2 (uridine phosphorylase 2)
- XDH (xanthine dehydrogenase)

GO term: nucleoside phosphate catabolic process
The chemical reactions and pathways resulting in the breakdown of a nucleoside phosphate.
Identifier: GO:1901292
Synonyms: nucleoside phosphate breakdown; nucleoside phosphate catabolism; nucleoside phosphate degradation
Parent terms: is a nucleoside phosphate metabolic process; is a nucleobase-containing compound catabolic process; is a organophosphate catabolic process
Child terms with annotated genes: nucleoside monophosphate catabolic process (14); nucleoside diphosphate catabolic process (38); purine nucleoside triphosphate catabolic process (3); pyrimidine nucleoside triphosphate catabolic process (2); nucleotide catabolic process (55); ribonucleoside triphosphate catabolic process (9); coenzyme A catabolic process (2); fatty-acyl-CoA catabolic process (3); acetyl-CoA catabolic process (1); succinyl-CoA catabolic process (1); malonyl-CoA catabolic process (2)
